# PMC8020666-pnas.2015855118.sd09.xlsx-LPS 24 Human DRSG lowerRes-Ensemble Gene Id IRF6

Organism: Homo sapiens
Source: Enrichr library Rummagene transcription factors
Set type: gene sets mined from supplementary tables of open-access papers
Resource: https://rummagene.com/

Genes (50):
ADAM19, AGPAT2, ALPL, ANKRD13A, AZIN2, B3GLCT, BEST1, BPI, CAMKK2, CLEC5A, CPNE2, DDR2, DMXL2, FAM8A1, FES, HSD3B7, IL1R1, IL1R2, ITGA7, ITPRID2, JAZF1, LCN2, LRMDA, MARCO, MICAL2,
MTERF1, MTHFS, OLR1, OPN3, OR9A4, PPP3R1, PTPN2, PTX3, RABGAP1L, RAMP1, RASSF6, RBM19, RORC, SELL, SEMA4C, SLC11A2, SLC16A10, SLC1A5, SLC26A11, SMPD3, STK26, TMEM52B, TNFRSF8, VILL, VNN1

Study: PMC8020666
